Organism: Homo sapiens
Source: Harmonizome dataset TargetScan Predicted Conserved microRNA Targets
Set type: microRNA
Association: target gene-microRNA associations predicted using conserved miRNA seed sequences
Measurement: association by computational motif search

Genes (518):
LDLRAD4, DOP1B, HOMER1, ASB16-AS1, PPP1R11, ZBTB43, SNX4, SNTB2, CRH, GRM3, POGLUT3, MRGBP, GRIK2, RELN, ATL1, FYB1, SLC17A6, SBSPON, GOLT1B, FHIP1A, MYH1, PEX5L, SORBS1, GABPA, CRYBA4,
ABR, RNF139, TRIM2, ACSL1, SH3KBP1, ELL2, KLHL29, YES1, EBF2, UBE2D2, ITGAX, SLC12A5, USP32, SYT13, NBN, STAM2, ESRP2, ACSM2A, IGFBP3, FBN2, MYH8, CCDC89, PMEPA1, ADRB1, WDR44,
BRCA1, RNF11, MEX3A, KAT6A, RNF103, PAIP2B, SULF2, PURA, SPSB1, ZNF521, AHDC1, SGSM1, UFM1, THSD7A, MAGI1, FNDC9, PURG, C4orf33, SUZ12, MYH2, EIF4G2, KCNJ8, CSNK1E, MAP3K10, MID2,
NCBP1, MPPED2, SNX13, TBPL1, ATRN, STK26, MATR3, CASK, SLC26A9, STRN3, XKR6, RAD9B, PRUNE2, KIF16B, HDAC9, SOWAHC, ANKRD12, KCNH1, TMEM184A, SHC1, ZFP36L2, GCH1, CCR6, INO80D, RTP1,
SKAP1, SH3BP4, SYT1, LRP1B, RCBTB1, OSBPL8, ENTREP3, MTOR, PHLPP1, SLC25A17, KDM3B, DCC, NIPSNAP1, KCNJ14, RICTOR, COMMD8, BCL9, TLL1, TBC1D22A, RIPOR2, KLHL13, ZNF569, STXBP1, CDH2, TRIB1,
TBR1, HECTD2, ATP6V1C1, MED26, MBD6, PHF20, DBN1, PKN2, LRCH1, TRPC3, AIF1L, NRK, LMLN, DCUN1D3, TOB1, UCHL5, TSEN15, TCIM, ASB7, MBTPS1, CHFR, DPF3, MITF, DNAI1, PPARA,
G2E3, RRP1B, PCDH10, ZBTB39, TMEM64, LMO3, KAT6B, SH2D4A, TFAP2E, SATB1, RC3H1, CSRNP3, DIP2C, CDK12, COXFA4L3, FBN1, SH3RF1, TRMT9B, DDX42, CDS1, LHX1, CDC37L1, PON2, RAPGEF2, CPNE8,
GPR45, PHAF1, RHOQ, SLF2, SNX17, GALNT4, RNF41, TMOD2, POC1B-GALNT4, TRAK2, ANGPTL7, EMC7, SGCD, HMGB1, TRHDE, CFAP251, ATOSA, SFMBT1, PLPPR5, LRRN1, ZNF385A, RAP2B, FBXL2, GET3, STYX,
ROBO2, TFB1M, ERBB4, NLGN3, MBNL3, CDH8, PDXDC1, HAPLN1, HIPK2, SEMA6D, ANKRD13B, SLC38A1, PIK3C2A, SASH1, DUSP16, SOCS1, EBF1, CITED2, FBXO8, KCNJ2, TAOK3, RSPO2, SHC3, ZSWIM6, MDGA2,
SLAIN2, BEND3, CSDE1, TCF12, MAGI2, STK35, TMEM178A, KLHDC10, ADGRL3, RAB8A, PIM1, ANO1, DLX6, ADAM10, MMAA, HIP1, DPP6, MAN1A2, SLIT1, FCHSD2, COL1A1, ARL8B, REPS2, NAPEPLD, EIF2AK3,
MTUS1, PAPOLB, GPCPD1, KCNQ5, THBS1, ACSL6, NHSL3, CCDC88A, MPRIP, KIRREL3, RANBP10, PECAM1, ITPR2, FNDC5, KCND1, MYORG, POU3F2, MYT1L, TNKS, PPTC7, INHBB, CRTAP, MIER3, FHIP2A, CPEB3,
PHOX2B, RBFOX2, RBFOX3, ANKRD27, ARF6, SEC61A1, PDGFB, RBMS2, BTG2, KAZN, PRKAA2, SNX19, FLRT2, CCDC6, CLCN5, NAV3, ADIPOR2, CACNB4, A1CF, SSR1, AP2B1, ST8SIA2, KIF21B, ZMIZ1, DENND6A,
IPMK, CMIP, TCF7L1, B4GALT5, PAX6, TNRC6B, FGF7, TSPAN5, KLHL5, STK38, TP53I11, TMEM151A, TMEM132E, ZNF831, STARD9, NAA15, DCLK1, RCC1, GPD2, STK40, MBLAC2, PGAP1, TLK2, B3GNT9, PPME1,
ILF3, HNRNPU, LSAMP, MEIS2, SEC14L1, GGACT, NUP50, TXLNA, ANTXR1, ATP6V0D2, CRCP, CACNA1I, DOCK3, SYT7, MAP6, LRIG1, ITPKB, ELMO1, NCALD, LMNTD1, DDX5, CREBZF, GRIN3A, ARID3B, GRM4,
ABHD10, SHANK2, REEP3, MXI1, CBX7, LRRC8C, HOOK3, CNNM4, MYSM1, POGZ, GNB4, ABHD5, NOTCH2, TUB, GIGYF1, SLC30A7, VHL, SC5D, CEMIP2, ZNRF3, SMURF1, PHC3, SH3GL1, GPC6, GDI1,
CDC50B, ARRB1, FGD1, GRK3, PPP2R2C, SLC22A23, SIX4, FAM168B, TMEM25, BNIP5, UBE2R2, CUL3, UNC5B, CENPP, SPRY2, FOXP2, PRRG3, MID1IP1, WAC, RBM15B, CDK19, ZNF608, ZC3H14, BAIAP2, RBSN,
CLCC1, KLF12, CSNK1G1, COPZ1, FMOD, ZNF618, DOT1L, RIMS1, RXRB, ENPP6, CALM1, NALF1, ENC1, DPP10, ZFHX4, CYP1B1, ZDHHC9, FAM120C, SPOPL, CHSY3, KCNIP3, UBE4A, PPP2R5D, RPRM, SYNGAP1,
SNX18, ELK4, PTCHD1, RASAL2, PABIR3, FAM20B, BNC2, EDA, LPGAT1, RFFL, PPP2R2A, GPR85, JCAD, COL4A4, DYRK1A, LRRFIP1, UNC5D, TCF4, ATXN1, FAM222A, CCSER2, NFASC, RLIM, TMX1, SOX11,
DNAJC3, SIK2, RFX1, ISLR2, NECTIN1, KCMF1, HLF, VPS13C, AGO1, KCNN3, SLC5A3, CHIC1, HNRNPC, NREP, RIMOC1, TNRC6C, PODN, SEMA3A, ZBTB41, GATC, ELFN2, ANKRD50, OTULIN, RNF125, RAB2A,
HYCC2, NEXMIF, CADM2, DCP2, TENT5C, BBX, MAPK1IP1L, MTDH, MOCS1, ETNK1, ZBTB7A, MARCHF1, ARNT2, DLGAP1, OTUD7B, SCAI, KMT2D, FBXO41, CACUL1, CHTF8, SOCS7, GATAD2B, TM9SF3, ZDHHC15, CREB1,
CACNA1E, TANC2, SRCIN1, RBBP4, PALM2AKAP2, WWC2, ANTXR2, ZBTB8A, IPO9, TRIM67, USP31, AGPAT5, GRIK3, CD59, SH3PXD2A, XYLT1, ANKRD52, RUNX1T1

Set: hsa-miR-2113
microRNA 2113. microRNAs (miRNAs) are short (20-24 nt) non-coding RNAs that are involved in post-transcriptional regulation of gene expression in multicellular organisms by affecting both the stability and translation of mRNAs. miRNAs are transcribed by RNA polymerase II as part of capped and polyadenylated primary transcripts (pri-miRNAs) that can be either protein-coding or non-coding. The primary transcript is cleaved by the Drosha ribonuclease III enzyme to produce an approximately 70-nt stem-loop precursor miRNA (pre-miRNA), which is further cleaved by the cytoplasmic Dicer ribonuclease to generate the mature miRNA and antisense miRNA star (miRNA*) products. The mature miRNA is incorporated into a RNA-induced silencing complex (RISC), which recognizes target mRNAs through imperfect base pairing with the miRNA and most commonly results in translational inhibition or destabilization of the target mRNA. The RefSeq represents the predicted microRNA stem-loop. [provided by RefSeq, Sep 2009] (NCBI Entrez Gene Database, 100302164)
Link: http://www.targetscan.org/cgi-bin/targetscan/vert_70/targetscan.cgi?mirg=hsa-miR-2113
